Organism: Homo sapiens
Source: Harmonizome dataset GTEx Tissue-Specific Aging Signatures
Set type: tissue sample
Association: gene-tissue sample associations by differential expression of gene across tissue samples
Measurement: gene expression by RNA-seq

Increased expression (250):
AP1G2-AS1 RUFY1 PRADX TMEM216 SLC25A28 WARS2-AS1 COG7 SLC2A4RG ZNF766 RBM34 CDC16 COXFA4L2 NPIPB6 C14orf93 WASH6P CD79B ERMARD XPNPEP3 KRTCAP2 SCARNA17 GPS2 THADA METAP1D PLSCR3 GDF15
HSPBAP1 DHRS12 USP51 ZNF443 SLC43A1 LIPT1 CENATAC ZNF18 ANAPC4 DPP7 PUS1 LINC02544 INO80C DISP1 OTOS DERL2 UCN NME4 NOL3 SHARPIN FBXO46 MTHFSD LMAN2L ZBTB3 EIF4EBP3
DECR2 RPS28 GLI4 ZBTB48 NUPR1 MTRES1 INTS14 CCER2 NOX1 GHRLOS ABHD14B SLC38A6 LINC00463 RWDD3 CBY1 ZNF691 CSTB GCDH GHRL CCS TOR1AIP2 RPL34 VEGFD OMA1 MT1F
TRA2A TRGC2 DBR1 SNRNP35 SNHG19 TSLIG1 BGLAP FAM186A NLRC3 ITGB4 RECQL5 C5 RPL9 PAXX ZC3HC1 PRR22 DHODH DNAJC27-AS1 AUP1 MTMR3 PARAIL NOL8 PELP1 TUT1 CAVIN3
AIFM2 CREBRF HEMK1 LY6G5C LOC101927164 ABHD11 TIGD1 PJVK THAP7 TOB1 CLEC5A LINC02728 LOC105370169 RNF114 KLKB1 KRT10-AS1 HIRIP3 ZNF603P IL17RC PCK1 CNPY4 MTIF3 CETN3 NHERF2 LINC00174
MOB3A COX4I2 RPS19 CA5A CRLS1 IZUMO4 ABHD1 TPD52L2 ZFP2 ACACB LINC00339 ZFPL1 COMMD4 CFB FRA10AC1 PGAP3 APEX2 CCZ1B CMTM2 DNAJC4 DTYMK LOC100421173 TRIP4 TERF1P7 TDRD3
PRIM2 NTN5 GSTP1 RPL18 ZNF404 RNF135 RFNG PPP2R1B YAE1 ZNF564 RPL13 TAFAZZIN MXI1 TMEM79 POU2F1-DT GDPGP1 GCFC2 RPL24 AQP1 POP5 HAUS4 C2orf42 OFD1 LINC00515 CD247
LFNG DICER1-AS1 INTS9 GTF2IRD2B NECAP2 PTH1R CRYGS SLC25A39 KLF15 EIF5B CCND3 TMEM116 DNAJB6P1 ANAPC16 RBMX2 SOX18 PLA1A GJC3 PSME2 ACP5 NRM CLEC4E TIPIN HERPUD2 CATSPER3
TAF8 DET1 EPHX1 RPS3 RPS27L RPL23AP1 ELAC1 LIX1L CHRNA10 NSUN6 N4BP2L2 SAPCD1 DLGAP1-AS5 TREX1 PIBF1 LOC124901151 KLHL24 ZNF652 NOP2 DCXR GTF2IRD2 EFEMP2 COX7A1 RPL13AP25 FAM76A
FBXW4 RAMP2 METTL16 TMEM69 PROSER2-AS1 RHOQ-AS1 HIGD1B ID1 ATRAID FAM167B ECI1 HIPK1-AS1 RPL35 PSMG2 AKIP1 CIRSR FMO3 MRPS31 CASC3 LINC02018 SUPV3L1 CCDC97 RPL17 SMARCE1P5 SMYD5

Decreased expression (250):
IDH3A, SMAP1, CRACD, SRD5A1, BLTP2, DCUN1D5, UCK2, CYP51A1, SMIM17, RNASEH1, STK24, USP32, FBXL18, BLTP3B, CIAO1, PSMC1, FRG1CP, PRPS1, PLAGL1, B3GALNT2, VKORC1L1, PLEKHB2, VTI1A, UBQLN1, ANKRD11,
RGP1, PCDHA1, CSNK2A1, PSMD7, DNAJC14, BECN1, MTCL3, TCP11L1, NALCN, TMEM178B, SH3BP5, PPTC7, TCAF1P1, AFG3L2, KIF3B, NIPA2, PCDHA4, HMG20A, PANX1, TRAPPC10, ATRN, SUCLA2, MIEF1, RNF19B, SYT11,
GOLGA2, AREL1, ZNF567-DT, TYW2, DNAJC6, BRF2, ATP5F1B, CCSER2, TUB, HMGCS1, BRMS1L, PRDM4-AS1, PCDHAC2, SRP72, RPL7L1, RGS7BP, TRPC5, ITGA9, CRCP, VPS13D, PGK1, KIF3C, KDM7A-DT, G3BP2, PAFAH1B1,
KPNB1, KSR1, TMEM185A, ARMH4, CAPRIN1, PCDHA3, MEF2A, ANKRD34C-AS1, MCTS2, STRBP, SPIRE1, AP2B1, CYB5D1, EOLA1, ATP9A, CNTNAP5, RAB35, PNMA1, CLCN4, SEPHS2, ACSL4, NUP93, SNCA, PCDHA6, VGLL4,
GABARAPL1, PRKDC, DUSP3, RFX5, ZNF229, GALNT11, PLEKHM3, ZC3H15, HSPA8, PGAM1, FOXO3B, RPL23AP79, MYO5A, FAN1, PITPNA, DCLK1, FAM219B, TRO, PTPRA, EIF4G1, MOAP1, PVR, LRRC59, HDLBP, DR1,
NYAP2, SLC9B2, TOX4, ZNF697, AZI2, NOMO2, PCDH1, SLC35G1, MYCBP2, RAB39B, DYNC1H1, HIVEP2, PRKCZ, ATP5MC3, ZFYVE9, HCCS, VCP, MYADM, DLAT, TBC1D14, TTC9, PSMD2, NIPSNAP1, HAPSTR1, IARS2,
SLC25A44, DYNC1LI1, MLLT11, SAMD12, EXTL3, PGCKA1, XPO7, OXCT1, M6PR, NDUFS1, GNPNAT1, GALNT2, UQCRC2, SLC12A6, RIMKLA, GASK1B-AS1, MAPRE2, RAD23B, DYNC1I1, DNAJC27, FAM169A, PDHX, PRMT5, ACTR10, CLPB,
ATXN10, NAA50, RAB39A, COL4A1, PAIP2, EIF4G3, SGTB, UBE3A, LARP1, IPPK, CLTC, RAB6B, WDR82, BICD2, DHX36, STAU2, ROBO2, TOMM40L, TASP1, NCOA7, RNMT, SEC23A, MFSD6, NTMT1, RABGEF1,
EIF4G2, DDB1, PCDHAC1, DOK6, SLC25A25, ATG101, FAM3C, EXOC7, HNRNPKP4, CES2, TRMT61B, LARGE1, SYNJ1, YIPF5, ASAP2, CAMSAP1, PNPLA3, GTF2I, RNF121, PPM1E, ING2, RAPH1, SRPK2, ZNF677, RNF41,
STS, RTL6, CASK, MRPS16, MAFG, IGFBPL1, ZC3H7B, TMOD2, EPB41L1, FERRY3, B4GALT6, HMGA1, YWHAG, HYOU1, NLGN4X, NOLC1, COL4A2, CAB39, CCZ1, IKBKG, MAP2K4, ZNF584, KIFAP3, SMAP2, RAB11FIP5

Gene set: GTEx Brain 20-29 vs 50-59
aging signature described by "GTEx [Tissue] [Background Age] vs [Sample Age]" (Genotype Tissue Expression)
